Organism: Escherichia coli K-12
Source: Gene Ontology annotations
Aspect: molecular function
Evidence codes: IBA biological aspect of ancestor; IDA direct assay; IEA electronic annotation; IMP mutant phenotype

Genes annotated directly (1):
- araA: enables, IMP PMID:13829634; IDA PMID:8869631; IEA; IBA

GO term: L-arabinose isomerase activity
Catalysis of the reaction: L-arabinose = L-ribulose.
Identifier: GO:0008733
Parent terms: is a intramolecular oxidoreductase activity, interconverting aldoses and ketoses
